# atrial heart septal defect 3

Organism: Danio rerio
Source: Alliance of Genome Resources disease annotations
Evidence codes: IEA electronic annotation

An atrial heart septal defect type 3 that has material basis in heterozygous mutation in the myosin heavy chain-6 gene (MYH6) on chromosome 14q12.

Associated genes (5):
- smyhc3 (slow myosin heavy chain 3): implicated via orthology, IEA based on MYH6 (Hsa)
- smyhc2 (slow myosin heavy chain 2): implicated via orthology, IEA based on MYH6 (Hsa)
- myh6 (myosin, heavy chain 6, cardiac muscle, alpha): implicated via orthology, IEA based on MYH6 (Hsa)
- smyhc1 (slow myosin heavy chain 1): implicated via orthology, IEA based on MYH6 (Hsa)
- myh7 (myosin heavy chain 7): implicated via orthology, IEA based on MYH6 (Hsa)

Identifier: DOID:0110108
Synonyms: ASD3; atrial septal defect 3
Parent terms: is a atrial heart septal defect; is a genetic disease
